GO term: negative regulation of maintenance of mitotic sister chromatid cohesion, centromeric
Species: Sus scrofa
Database: Gene Ontology annotations
Description: Any process that stops, prevents or reduces the frequency, rate or extent of maintenance of mitotic sister chromatid cohesion in the centromeric region.
Identifier: GO:2000719
Synonyms: negative regulation of maintenance of centromeric mitotic sister chromatin cohesion; negative regulation of maintenance of mitotic sister chromatin cohesion at centromere; negative regulation of maintenance of sister chromatin cohesion at centromere at mitosis
Parent terms: is a negative regulation of maintenance of mitotic sister chromatid cohesion; is a regulation of maintenance of mitotic sister chromatid cohesion, centromeric
Regulates: negatively regulates maintenance of mitotic sister chromatid cohesion, centromeric
Aspect: biological process
Evidence codes: IEA electronic annotation

Genes annotated directly (1):
- NAA10 (N-alpha-acetyltransferase 10, NatA catalytic subunit): involved in, IEA
